Compound: ACIVICIN
Species: Homo sapiens
Database: DGIdb

Targets (4):
- AR (androgen receptor): DTC
- GGCT (gamma-glutamylcyclotransferase): inhibitor; GuideToPharmacology
- MYC (MYC proto-oncogene, bHLH transcription factor): NCI
- TGM2 (transglutaminase 2): NCI
